Tecpr2
Mus musculus, miEAA, miRTarBase mature

microRNAs (16):
- mmu-miR-125b-2-3p
- mmu-miR-129-1-3p
- mmu-miR-129-2-3p
- mmu-miR-1896
- mmu-miR-199a-3p
- mmu-miR-199b-3p
- mmu-miR-201-5p
- mmu-miR-26a-5p
- mmu-miR-26b-5p
- mmu-miR-3064-5p
- mmu-miR-3085-3p
- mmu-miR-3087-3p
- mmu-miR-335-3p
- mmu-miR-411-5p
- mmu-miR-5101
- mmu-miR-710
